Organism: Rattus norvegicus
Source: Gene Ontology annotations
Aspect: biological process
Evidence codes: IEA electronic annotation; ISO sequence orthology

Genes annotated directly (2):
- Actn3 (actinin alpha 3): involved in, IEA; ISO
- Myh7 (myosin heavy chain 7): involved in, ISO

GO term: regulation of the force of skeletal muscle contraction
Any process that modulates the frequency, rate or extent of the force of skeletal muscle contraction. The force of skeletal muscle contraction is produced by acto-myosin interaction processes through the formation of cross bridges.
Identifier: GO:0014728
Parent terms: is a regulation of skeletal muscle contraction by chemo-mechanical energy conversion
